KLHL22 (Homo sapiens): relations recorded in curated interaction databases

KLHL22 interacts with ADRA1A (IntAct/BioGRID) [PMID 28298427]; AGFG1 (BioGRID) [PMID 33961781]; AMY1A (BioGRID) [PMID 33961781]; AMY1B (BioGRID) [PMID 33961781]; AMY1C (BioGRID) [PMID 33961781]; APOC3 (BioGRID) [PMID 33961781]; ARIH1 (BioGRID) [PMID 27565346]; ATG4C (IntAct/BioGRID) [PMID 28514442, 33961781]; ATPAF2 (IntAct/BioGRID) [PMID 28514442, 33961781]; BICD2 (BioGRID) [PMID 28718761]; BMP1 (BioGRID) [PMID 33961781]; BMP7 (BioGRID) [PMID 33961781]; BRCA1 (BioGRID) [PMID 26831064]; C4BPB (BioGRID) [PMID 33961781]; CCL21 (IntAct/BioGRID) [PMID 28514442]; CFTR (IntAct/BioGRID) [PMID 26618866, 29924966]; CILP2 (BioGRID) [PMID 33961781]; CIZ1 (IntAct/BioGRID) [PMID 28514442, 33961781]; CLEC11A (BioGRID) [PMID 33961781]; COPS5 (IntAct/BioGRID) [PMID 19615732, 21145461]; COPS6 (IntAct/BioGRID) [PMID 19615732, 21145461]; CSNK1A1 (IntAct/BioGRID) [PMID 32707033]; CSNK1D (IntAct/BioGRID) [PMID 32707033]; CSNK1E (IntAct/BioGRID) [PMID 32707033]; CTHRC1 (BioGRID) [PMID 33961781].
KLHL22 interacts with CTNND1 (BioGRID) [PMID 33961781]; CUL3 (IntAct/BioGRID) [PMID 17543862, 19295130, 19995937, 21145461, 27561354, 28514442 and 6 more]; CYLD (BioGRID) [PMID 31067453]; DCUN1D1 (IntAct/BioGRID) [PMID 21145461]; DES (BioGRID) [PMID 33961781]; DYNC1LI1 (BioGRID) [PMID 28718761]; EMC1 (BioGRID) [PMID 33961781]; EMC7 (IntAct/BioGRID) [PMID 28514442, 33961781]; ETFRF1 (IntAct/BioGRID) [PMID 28514442, 33961781]; FAF1 (IntAct/BioGRID) [PMID 18775313]; FAM163A (BioGRID) [PMID 33961781]; FCN1 (BioGRID) [PMID 33961781]; FGFR4 (IntAct/BioGRID) [PMID 35384245]; FMC1 (IntAct/BioGRID) [PMID 28514442, 33961781]; GABRA1 (BioGRID) [PMID 36030824]; GFER (IntAct/BioGRID) [PMID 28514442, 33961781]; GKN1 (BioGRID) [PMID 33961781]; GLUD1 (IntAct/BioGRID) [PMID 28514442, 33961781]; GLUD2 (IntAct/BioGRID) [PMID 28514442, 33961781]; GMNN (IntAct/BioGRID) [PMID 28514442, 33961781]; GPA33 (BioGRID) [PMID 33961781]; HBA1 (BioGRID) [PMID 33961781]; HBA2 (BioGRID) [PMID 33961781]; HSP90AA1 (BioGRID) [PMID 22939624]; HSP90AB1 (IntAct) [PMID 22939624].
KLHL22 interacts with IGFBP4 (BioGRID) [PMID 33961781]; IPP (BioGRID) [PMID 33961781]; KDM5A (BioGRID) [PMID 33961781]; KISS1 (BioGRID) [PMID 33961781]; KLHL13 (IntAct/BioGRID) [PMID 19615732, 19995937, 21145461, 28514442, 30190310, 33961781]; KLHL14 (BioGRID) [PMID 33961781]; KLHL20 (IntAct/BioGRID) [PMID 28514442, 33961781]; KLHL26 (IntAct/BioGRID) [PMID 28514442, 30190310, 33961781]; KLHL9 (IntAct/BioGRID) [PMID 19995937, 28514442, 30190310, 33961781]; KLRB1 (BioGRID) [PMID 33961781]; LCN1 (BioGRID) [PMID 33961781]; LYRM2 (BioGRID) [PMID 33961781]; LYRM4 (IntAct/BioGRID) [PMID 28514442, 33961781]; LYRM7 (IntAct/BioGRID) [PMID 28514442]; MAP7 (BioGRID) [PMID 33961781]; MATN2 (BioGRID) [PMID 33961781]; METTL15 (IntAct/BioGRID) [PMID 28514442, 33961781]; MICU1 (IntAct/BioGRID) [PMID 28514442, 33961781]; MICU2 (IntAct/BioGRID) [PMID 28514442, 33961781]; MRPL10 (BioGRID) [PMID 33961781]; MZB1 (BioGRID) [PMID 33961781]; NACC2 (BioGRID) [PMID 33961781]; NANOG (BioGRID) [PMID 30595535]; NDUFAF5 (IntAct/BioGRID) [PMID 28514442, 33961781]; NDUFB9 (IntAct/BioGRID) [PMID 28514442, 33961781].
KLHL22 interacts with NEDD8 (IntAct/BioGRID) [PMID 21145461]; NFS1 (IntAct/BioGRID) [PMID 28514442, 33961781]; NIPSNAP2 (IntAct/BioGRID) [PMID 28514442, 33961781]; NOA1 (IntAct/BioGRID) [PMID 28514442, 33961781]; NOB1 (IntAct/BioGRID) [PMID 28514442, 33961781]; NTRK1 (BioGRID) [PMID 25921289]; NUDCD3 (IntAct/BioGRID) [PMID 25036637, 28514442, 33961781]; OTULINL (BioGRID) [PMID 31056421]; PAEP (BioGRID) [PMID 33961781]; PDCD2L (BioGRID) [PMID 33961781]; PDGFD (BioGRID) [PMID 33961781]; PLA2G1B (BioGRID) [PMID 33961781]; PLK1 (BioGRID) [PMID 23455478, 24067371]; PLOD3 (BioGRID) [PMID 33961781]; PNKD (BioGRID) [PMID 33961781]; POLDIP3 (IntAct/BioGRID) [PMID 28514442]; POLRMT (BioGRID) [PMID 33961781]; POMK (IntAct/BioGRID) [PMID 32707033]; PPIA (BioGRID) [PMID 33961781]; PRTN3 (BioGRID) [PMID 33961781]; RBFA (BioGRID) [PMID 33961781]; RBM11 (BioGRID) [PMID 33961781]; RBM14 (IntAct/BioGRID) [PMID 28514442, 33961781]; RBM15B (IntAct/BioGRID) [PMID 28514442, 33961781]; REG3A (BioGRID) [PMID 33961781].
KLHL22 interacts with REG4 (BioGRID) [PMID 33961781]; RPP25 (BioGRID) [PMID 33961781]; RPUSD4 (BioGRID) [PMID 33961781]; SAV1 (BioGRID) [PMID 33961781]; SCAF4 (BioGRID) [PMID 33961781]; SCAF8 (IntAct/BioGRID) [PMID 28514442, 33961781]; SCARF2 (IntAct/BioGRID) [PMID 28514442, 33961781]; SHKBP1 (BioGRID) [PMID 33961781]; SLCO1A2 (BioGRID) [PMID 33961781]; SOX2 (BioGRID) [PMID 34732716]; SPINT2 (BioGRID) [PMID 33961781]; SRGAP1 (BioGRID) [PMID 33961781]; SYDE1 (BioGRID) [PMID 33961781]; TARDBP (IntAct) [PMID 32814053]; TMEM154 (BioGRID) [PMID 33961781]; TMEM223 (IntAct/BioGRID) [PMID 28514442, 33961781]; TMEM87A (BioGRID) [PMID 33961781]; TRIM32 (BioGRID) [PMID 33961781]; TRIM67 (BioGRID) [PMID 36215168]; TRMT6 (IntAct/BioGRID) [PMID 28514442, 33961781]; UBE2M (BioGRID) [PMID 28581483]; UBE4B (BioGRID) [PMID 36440598]; UBXN1 (IntAct/BioGRID) [PMID 18775313]; UBXN7 (IntAct/BioGRID) [PMID 18775313]; ZBTB33 (IntAct/BioGRID) [PMID 28514442].
KLHL22 interacts with ZBTB34 (IntAct/BioGRID) [PMID 28514442]; ZG16B (BioGRID) [PMID 33961781].
KLHL22 is in a complex with CUL3 (IntAct) [PMID 14681455, 24959344, 29249570, 29769719, 35580799, 36394357 and 1 more]; RBX1 (IntAct) [PMID 14681455, 24959344, 29249570, 29769719, 35580799, 36394357 and 1 more].